# hsa-miR-95

Organism: Homo sapiens
Source: Harmonizome dataset TargetScan Predicted Nonconserved microRNA Targets
Set type: microRNA
Association: target gene-microRNA associations predicted using nonconserved miRNA seed sequences
Measurement: association by computational motif search

microRNA 95. microRNAs (miRNAs) are short (20-24 nt) non-coding RNAs that are involved in post-transcriptional regulation of gene expression in multicellular organisms by affecting both the stability and translation of mRNAs. miRNAs are transcribed by RNA polymerase II as part of capped and polyadenylated primary transcripts (pri-miRNAs) that can be either protein-coding or non-coding. The primary transcript is cleaved by the Drosha ribonuclease III enzyme to produce an approximately 70-nt stem-loop precursor miRNA (pre-miRNA), which is further cleaved by the cytoplasmic Dicer ribonuclease to generate the mature miRNA and antisense miRNA star (miRNA*) products. The mature miRNA is incorporated into a RNA-induced silencing complex (RISC), which recognizes target mRNAs through imperfect base pairing with the miRNA and most commonly results in translational inhibition or destabilization of the target mRNA. The RefSeq represents the predicted microRNA stem-loop. [provided by RefSeq, Sep 2009] (NCBI Entrez Gene Database, 407052)

Genes (57):
TTC3, EID1, PURG, JCAD, EOLA1, KIF4B, ZBTB35, HDAC9, IMMP1L, LAMC3, SNX1, SMAD2, FKBP7, IL1RAP, PARN, CPSF4, CENPBD1P, NAV2, EIF3B, C17orf100, DUS2, INKA2, IL2RA, PLVAP, CXCR1,
ASAP1, EMP1, MATR3, SNU13, PRELID3A, C9orf163, SUMF1, MYOM3, ERLIN2, FOSB, MAPK15, PLXNA4, ZNF792, ARPP19, UBE4B, TRAF3, USP24, RAI14, SUFU, COL4A2, HMGCLL1, TPM3, NR4A2, KBTBD11, CDON,
QDPR, MPST, NIPAL1, TTLL2, HM13, TEX19, PDE4A

Link: http://www.targetscan.org/cgi-bin/targetscan/vert_70/targetscan.cgi?mirg=hsa-miR-95
